Organism: Homo sapiens
Source: Harmonizome dataset Pathway Commons Protein-Protein Interactions
Set type: interacting protein
Association: protein-protein associations from low-throughput or high-throughput protein-protein interaction data
Measurement: association by data aggregation

Genes (204):
ABL2 ADISSP AHSA1 AIP AMOTL1 ANAPC1 APP ARAF ARID1A ATR AURKB BAG2 BRCA1 CAB39 CACYBP CAD CALD1 CCDC117 CCDC85B CCDC85C CCT5 CDC37 CDC42 CDCA2 CDK1
CDK11A CDK4 CEP97 CHORDC1 CHTF18 CHUK CNOT6 CNST CPSF1 CPSF6 CSNK1A1 CTTN CUL3 DDX3X DHX30 DIAPH1 DNAAF10 DNAJA1 DNAJA2 DNAJB1 DNAJC7 DPCD DYNC1H1 EFTUD2 EIF4A1
EPRS1 ERBIN FASN FBXO25 FER FKBP4 FKBP5 FKBP8 FKBPL FLII GIGYF2 GLMN GPN1 HELLS HNF4A HNRNPK HNRNPL HNRNPM HNRNPU HNRNPUL1 HSP90AA1 HSP90AB1 HSPA1B HSPA4 HSPA6
HSPA8 IKBKB IKBKG INTS1 IRS4 ITCH KIF18A KIF23 LIMS1 LLGL1 LLGL2 LMTK2 LRCH2 LRRK2 MAP3K3 MKI67 MYLK2 NEDD4 NUDC NUDCD3 NUDT21 NUP50 NUP98 PARD3 PARD6A
PARD6B PDRG1 PFDN2 PFDN5 PFDN6 PHGDH PIH1D1 POLR1A POLR2A POLR2B POLR2C POLR2E POLR2J POLR3A PPID PPP1CA PPP1CB PPP1CC PPP1R10 PPP1R11 PPP1R13B PPP1R13L PPP1R18 PPP1R2 PPP1R7
PPP1R8 PPP1R9A PPP1R9B PPP2R1A PPP3CB PPP5C PRKCI PRKCZ PRKDC PRPF8 PRPS1 PRR14L PTGES3 RAE1 RAF1 RAPGEF2 RFC5 RGPD1 RIF1 RPAP2 RPS3A RRP1B RUVBL1 RUVBL2 SACK1H
SCRIB SHOC2 SKP1 SMARCA4 SMARCC1 SMYD3 SNRNP200 SRSF7 SSBP1 STIP1 STK11 STRADA STRADB STUB1 SUGT1 SUMO2 SYNE2 TAB1 TAB2 TARS2 TELO2 TERF1 TFIP11 TGFBR1 THRAP3
TOMM34 TOX4 TP53BP2 TPRN TRRAP TSC1 TTC4 TTC9C TTI1 TTI2 TUBA1A TUBAL3 TUBB TUBB2B TUBB4B UBC UNC45A UPF1 URI1 USP11 USP19 UXT WBP2 WDR82 WWOX
YBX1 YLPM1 ZFYVE9 ZNHIT2

Gene set: RPAP3
RNA polymerase II associated protein 3. This gene encodes an RNA polymerase II-associated protein. The encoded protein may function in transcriptional regulation and may also regulate apoptosis. Alternatively spliced transcript variants have been described. [provided by RefSeq, Mar 2009] (NCBI Entrez Gene Database, 79657)
Link: http://www.ncbi.nlm.nih.gov/gene/79657
